podocyte development
Homo sapiens, Gene Ontology annotations

The process whose specific outcome is the progression of a glomerular visceral epithelial cell over time, from its formation to the mature structure. A glomerular visceral epithelial cell is a specialized epithelial cell that contains 'feet' that interdigitate with the 'feet' of other glomerular epithelial cells.

Identifier: GO:0072015
Synonyms: glomerular visceral epithelial cell development
Parent terms: is a glomerular epithelial cell development; part of podocyte differentiation
Child terms with annotated genes: metanephric podocyte development (1)
Aspect: biological process
Evidence codes: IEA electronic annotation; IEP expression pattern; ISS sequence or structural similarity

Genes annotated directly (7):
- IQGAP1 (IQ motif containing GTPase activating protein 1): involved in, ISS
- JAG1 (jagged canonical Notch ligand 1): involved in, ISS; IEA
- MAGI2 (membrane associated guanylate kinase, WW and PDZ domain containing 2): involved in, ISS
- MYO1E (myosin IE): involved in, ISS; IEA
- NOTCH2 (notch receptor 2): involved in, IEA
- NPHS1 (NPHS1 adhesion molecule, nephrin): involved in, IEP PMID:17464107
- PODXL (podocalyxin like): involved in, ISS

Further genes annotated to more specific terms (1):
NPHS2
